GO term: phosphoglucosamine mutase activity
Species: Escherichia coli K-12
Database: Gene Ontology annotations
Description: Catalysis of the reaction: alpha-D-glucosamine 1-phosphate = D-glucosamine 6-phosphate.
Identifier: GO:0008966
Parent terms: is a intramolecular phosphotransferase activity
Aspect: molecular function
Evidence codes: IBA biological aspect of ancestor; IDA direct assay; IEA electronic annotation

Genes annotated directly (1):
- glmM (phosphoglucosamine mutase): enables, IDA PMID:10231382; IEA; IBA
